Fos (Fos proto-oncogene, AP-1 transcription factor subunit) (part 1 of 6)
Mus musculus, UniBind robust binding sites

Method: ChIP-seq peaks with a well-placed motif match, within 1000 bases of a transcription start site; from most of the collection's experiments

Genes with a site, most supported first (15369):
Rtn4, Rbm25, Trib1, Ist1, Sertad2, Specc1, Recql5, Sap30bp, H3f3b, Mideas, ENSMUSG00000053499, Gm48703, ENSMUSG00000098308, Gm54420, Lmna, S100a3, Stk40, Pccb, Ubxn4, Tnfaip3, Nme1, Nme1-nme2, Spag9, Septin9, Gm26660,
Wdfy2, Mir8098, Agpat4, Zfp948, Rhoq, Socs5, Tubb6, Vim, Ptpa, Hspa5, Epb41l1, Acot8, Zswim3, Slc39a1, Gm43066, Cyp2u1, ENSMUSG00000097761, Atosb, Klhl21, Gm9768, Mafk, Emp1, H2aj, ENSMUSG00000105415, Gm44698,
Capns1, Clcn3, Zfp869, Gatad2a, Sh3bp4, Serpinb8, Vash2, Arhgap18, Jmjd1c, ENSMUSG00000093006, Mir22hg, Ankrd40, Plekhh3, Atf4, Gm49173, Gm11146, Ypel5, Rmc1, Rbm27, Gm4013, Fam107b, Prnp, Prn, Srxn1, Gm37170,
ENSMUSG00000087049, Map7d1, Fosl2, Chek2, Hscb, ENSMUSG00000081282, Lncpint, Creb5, Eif2ak3, Adgrg1, Qars1, Lrrfip2, Csrnp1, ENSMUSG00000111639, Ptp4a1, Mpp4, ENSMUSG00000100247, Gm37542, D730003I15Rik, ENSMUSG00000112619, Arid5b, Ddit3, ENSMUSG00000092384, LOC139637967, Tmem198b,
Xbp1, Tom1l2, Drc3, Gm12273, Per1, Gm39473, Flvcr2, Lgals8, Zfp367, 9330111N05Rik, Gm4211, Ankrd55, Glud1, Shld2, Kbtbd7, Gm34529, Klf10, Micall1, Enthd1, Fgd4, Slc49a4, Hspbap1, Riok2, Gm53028, Brd2,
ENSMUSG00000089849, Myl12a, Gm49909, Mapre2, Wdr36, Nars1, Nedd4l, ENSMUSG00000076229, ENSMUSG00000117754, Slc25a45, Klf9, Sfxn3, Cacul1, ENSMUSG00000092655, ENSMUSG00000108210, Qtman, Bbs5, Ypel4, Morrbid, Zswim1, Actl6a, Snx27, Cmpk1, Abcb8, Lrrc8b,
ENSMUSG00000106127, Pomp, Asb15, Ahcyl2, Stmp1, Pex5, Pvr, ENSMUSG00000090075, ENSMUSG00000109467, Emp3, Cyfip1, Herc2, Gm34121, Arrdc4, Furin, Irs2, ENSMUSG00000110015, Msmo1, Herpud2, Gm29642, Hspa8, Coq10b, ENSMUSG00000103030, Gm28199, Ppp1r15b,
Gm26616, Lbr, Slc17a8, Gm32468, Slc35e4, Fnip1, ENSMUSG00000087120, Polr2a, Mfsd11, Srsf2, Mafg, Pnpla8, Gm47096, Stard3nl, Gm42683, Ippk, Ankrd28, Pip4p1, Zfp219, Gm49086, Gm5475, Med15, Ap2m1, Gtpbp8, Rcan1,
Gm50336, Gm50020, Rin1, Jak2, Tubb4b, Traf2, Pip5kl1, ENSMUSG00000075405, Dab2ip, Cry2, Chp1, Exd1, Src, Gm14221, Hipk1, ENSMUSG00000104973, Macf1, Gm43184, Cxcl10, Zkscan1, Ndufa5, Arl6ip5, Zfp248, Gm5112, Opa3,
Scn1b, Gm12758, ENSMUSG00000086526, Zfp143, ENSMUSG00000073867, Tnfrsf23, Dhcr7, Prkaca, Tomm20, ENSMUSG00000052143, Anxa2, Atosa, Ptpn23, Tgfbr2, Gm1720, Pam, Hsd17b7, 3110045C21Rik, Cnih4, Capn2, Gm38358, Ahi1, Gm47693, Tysnd1, 1110002J07Rik,
Gm26576, ENSMUSG00000112623, Midn, Fam174c, Matk, Ric8b, ENSMUSG00000054027, Aftph, Ssh2, Mrm1, Rhoj, Ncapg2, D430020J02Rik, Shc3, Isca1, ENSMUSG00000089875, Tnpo1, Gm18945, Spata13, ENSMUSG00000114618, Fbxo4, Gm8705, Nr4a1, ENSMUSG00000102101, Zfp945,
Spsb3, Nubp2, Ppp1r11, Hsp90ab1, Ticam1, Csnk1g3, Zfp516, Zfp91, Lpxn, Gm44505, Sgms1, Wbp1l, ENSMUSG00000118369, Celf2, Paxx, ENSMUSG00000075416, Arl14ep, Ehd4, Pxmp4, Smg5, ENSMUSG00000085027, Dnajb5, Ptp4a2, ENSMUSG00000073753, Gpr3,
Cgref1, Antxr2, Gm42759, Gpat3, ENSMUSG00000087611, Pop5, Katnal1, Kdm3a, Rnf181, Isy1, ENSMUSG00000108574, ENSMUSG00000085658, Zscan22, Sertad1, Actn4, Zfp790, Lin37, Ap2a1, Plekha4, Ppp1r15a, ENSMUSG00000003271, ENSMUSG00000109602, Pgap2, Aldoa, Gm45555,
Tmem161a, Ocel1, Usp38, N4bp1, Herpud1, Gm15890, Matcap1, ENSMUSG00000110611, Ap1g1, Gan, Gse1, Usp2, Pdcd7, Pcmtd1, Aamp, Pnkd, Ptprn, Gigyf2, Rc3h1, Uap1, Gm37748, Atf6, ENSMUSG00000053925, ENSMUSG00000097742, Fzr1,
Cd63, Ttc1, Maml1, Cd68, Pigs, Slfn10, Dusp14, Atp5mc1, Nr1d1, Rara, Eif1, Unk, Narf, 5033421B08Rik, Sypl1, 4933406C10Rik, Ppm1a, Gtf2a1, Eif5, Elmo1, ENSMUSG00000105014, ENSMUSG00000085759, Ninj1, Gm48300, Gm18811,
Hnrnpc, ENSMUSG00000102151, Kctd9, Cdca2, Tmem65, Asap1, Plec, Maff, Slc38a1, Rapgef3, Ubald1, Rabl3, Gtf2e1, Naa50, Tfg, 1600002D24Rik, Ezr, Prkn, Pacrg, BC002059, Amdhd2, Hmga1, Gm49774, Pim1, Zfp871,
ENSMUSG00000091968, Mdc1, Dhx16, Kat2b, Tgif1, Ppm1b, 1110020A21Rik, ENSMUSG00000117414, Crem, Slc3a2, Frat2, Sfr1, Ccdc186, Zeb2, Zeb2os, ENSMUSG00000098566, Gm13481, Tnfaip6, Dhrs9, Prr5l, Uckl1, Pik3ca, 4931440P22Rik, Trim2, Shc1,
Il6ra, Gm42809, Dph5, A930005H10Rik, Gne, ENSMUSG00000083735, ENSMUSG00000081504, Klf4, Prdx1, Capzb, Camta1, Gm13645, Srpk2, 5830416I19Rik, Tmem33, Gm40314, Asl, Tyw1, Slc46a3, Zyx, E230016M11Rik, Capg, Hrh1, Eno2, ENSMUSG00000107946,
Gabarapl1, ENSMUSG00000097675, Isoc2a, Ssc5d, Vasp, Ercc1, Zfp36, ENSMUSG00000110195, Tnrc6a, Stx4a, Zfp511, Tubgcp2, Cd151, Nap1l4, Plat, Fgf20, Micu3, Mir7666, Cdt1, Gm47271, Tcf12, F8, Fundc2, Satb2, Nucks1,
Ppp1r12b, ENSMUSG00000097113, Gm37045, Rnasel, Tiprl, Cfap126, Or10aa1, Arfgef3, Gm32926, Mical1, Ascc3, Psap, Dnajc12, Nfic, Bltp3b, Slc25a3, Myl6b, Erbb3, Pank3, Natd1, Zswim7, Ttc19, Borcs6, Kctd11, Mir6924,
Acadvl, Suz12, Psmd11, ENSMUSG00000064856, Stxbp6, Sos2, Psma3, Pitrm1, Tbce, H4c3, 4930447K03Rik, Gcnt2, Naa35, Gm47586, Pdcd6, Erap1, Gm41043, Pde4d, Il3ra, Slmap, ENSMUSG00000100162, ENSMUSG00000114621, Ipo5, Rangap1, Rnd1,
Hnrnpa1, Anks3, Dnaaf8, Ppp1r2, Hmgn1, Dynlt1b, Brd4, Kifc1, Gpr108, Gm9320, Srp19, Tcf4, Rela, Rtn3, A430093F15Rik, Stx3, Erlin1, Add3, Dolpp1, Slc39a13, Commd9, Emc7, Eif3j1, ENSMUSG00000104603, Shc4,
Dstn, Zfp1001, Rpn2, Mroh8, Blcap, Gm14321, Mrgbp, Tpd52, Rapgef2, Gm43714, Ensa, Mcl1, Csde1, ENSMUSG00000105355, Slc72a1, Sdcbp, Ufl1, Txn1, Ecpas, Mast2, Ybx1, Thrap3, Ddi2, Cpeb2, Med28,
Ugdh, Gm43717, Sbds, Tmem43, Chchd4, Rad18, Vgll4, H1f8, Tmem160, Hnrnpl, Gm45220, Nup98, Gm23100, Btbd10, Coq7, Bag3, Tspan4, Lsp1, ENSMUSG00000085573, ENSMUSG00000091154, Elmod2, Zswim4, Gm45640, Glg1, Wdr59,
6430548M08Rik, Dnmt1, Phldb1, Clk3, Fem1b, Map2k1, Gm29164, Tpbg, Gm29395, Wdr45, Gm45208, Tfe3, Wdr13, Rb1cc1, ENSMUSG00000090031, Tpp2, Gm29358, Dnajb2, Cops8, Otos, Ankmy1, Slc45a3, Gm29103, Smg7, Gm37731,
Mpc2, Dcaf6, ENSMUSG00000102363, Gm37856, Tagln2, Opn3, Chml, Akt3, Gm37800, Sbno2, Oaz1, Mfsd12, Mir7688, Rab21, ENSMUSG00000112301, Xpot, R3hdm2, Lrp1, Rnf41, Ewsr1, Rhbdd3, Upp1, Zrsr1, Rack1, Gm25296,
Map2k3os, Zkscan6, Ndel1, Psmb3, Taco1, ENSMUSG00000085255, Fdxr, Eif4a3, Dtnb, Rock2, Klhdc2, Sel1l, Tmem179, Gm47507, Gm48017, BC005537, Smim13, Gm47513, ENSMUSG00000114554, Lysmd3, 3830408C21Rik, Parp8, Nr1d2, Zmiz1, Gm47920,
Sfmbt1, Lgals3, Ipo4, Mphosph8, Btf3-ps18, Sacs, Elf1, Pcdh17, Diaph3, Scel, Mbnl2, Gm49031, Dock9, ENSMUSG00000087221, Gm20957, Tars1, Gm19510, Slc45a4, Ppp1r16a, Mrtfa, 4930483J18Rik, Slc38a2, Vdr, Cox14, Cela1,
Cbx5, Itga5, Lpp, 4632428C04Rik, ENSMUSG00000116946, ENSMUSG00000085705, Zfp983, ENSMUSG00000117070, Tnfrsf12a, Kctd20, ENSMUSG00000117080, Gm36199, ENSMUSG00000117575, Tsbp1, Zfp119a, Ankrd12, Mocos, Sap130, Gm41693, Ndufa2, Ik, Gnpda1, Smim3, Pcyox1l, Gstp1,
Map3k11, Pcnx3, Atg2a, Psat1, 1110059E24Rik, Abhd17b, Smarca2, Zfyve27, Gm23691, Il15ra, C8g, Fbxw5, Spaca9, Tank, Psmd14, Fastkd1, D330050G23Rik, Chac1, Cds2, Fam110a, Adrm1, 6430573P05Rik, Mef2d, Gba1, H4c14,
Gm38227, Slc31a2, Gm49891, Plaa, Mysm1, ENSMUSG00000086251, Nrdc, Gm37817, Zscan20, ENSMUSG00000077323, Gm28872, Pla2g2e, Tmco4, Fbxo6, Gm13091, Rpl22, ENSMUSG00000106269, Rheb, Dnajb6, ENSMUSG00000053121, Gm42507, Nudt9, Gm43545, Wsb2, AI480526,
Gm43661, Gm15409, ENSMUSG00000108207, Cav2, Mir129-1, Hilpda, Bpgm, Zfp775, Mat2a, Particl, Gm44418, Arl8b, Gapdh, Samd4b, Mrps12, Sars2, Gm44851, Whamm, Gm10160, Gm44507, Trim68, Gm45614, Xylt1, Cln3, Apobr,
Ypel3, ENSMUSG00000055323, Mylpf, Tbc1d10b, Rnh1, Kcnq1ot1, Palld, Zfp868, Adcy7, Aktip, Mir1957b, Prkcsh, Odad3, Septin7, Poglut3, Nmnat3, Naa80, Ip6k1, 4930535L15Rik, Ubp1, Sacm1l, Snx12, Gm14848, Pbdc1, Rrs1,
Ncoa2, ENSMUSG00000087022, Dnpep, Cab39, Lrrfip1, Vps4b, Gm37954, Tmcc2, Dennd1b, Ivns1abp, Gm37223, ENSMUSG00000097845, Cnksr3, Stx11, Smpdl3a, Zwint, Cabin1, 2610008E11Rik, Ttc41, Tmcc3, ENSMUSG00000112716, Gm48591, Tbk1, ENSMUSG00000086499, Ormdl2,
Sarnp, Trappc2b, Aff4, Mprip, Kcnab3, Sgsm2, Gm28180, Mir3971, Rab34, Zfp207, E230016K23Rik, Zfp652, Gm11537, Ubald2, Gm11774, Qtgal, Laptm4a, Ifrd1, Gm7008, Trim9, Hif1a, Rab15, Entpd5, Bbof1, Acyp1,
Gm47132, ENSMUSG00000113361, Cep170b, Cdca4, Wdr37, Gm28155, ENSMUSG00000097009, H3c10, H3c6, Gadd45g, Cast, Glrx, Gm807, Gm47851, Sgtb, ENSMUSG00000109853, Pbrm1, Ddhd1, Mir5131, Ap5m1, Exoc5, Ngdn, Bnip3l, ENSMUSG00000114446, Gm49293,
Tsc22d1, Gm30246, Rgcc, Gm34643, Gm49077, 2310043O21Rik, Lrrc14, Recql4, Srebf2, Tuba1c, Tmbim6, Gm16537, Hoxc10, Cldnd1, Usp16, Runx1, Gm49723, ENSMUSG00000116927, Synj2, Prss22, ENSMUSG00000082103, H2-D1, Trim26, Nfkbie, Pex39,
Zfp119b, Emilin2, Calm2, Gm1976, Wdr33, Cd14, Slc26a2, Csnk1a1, Stip1, Osbp, ENSMUSG00000118047, Tm9sf3, ENSMUSG00000092966, Itprip, Nacc2, Ak8, Cntrl, Lhx6, Gm13467, Cytip, Cd44, Mapkbp1, Eif6, Gm16098, Srsf6,
Ctsa, Neurl2, Zfp64, Osbpl2, Ankrd50, Mbnl1, Tiparp, Cd1d1, Khdc4, S100a11, Psmb4, Psmd4, Ecm1, Lix1l, Gm25199, Gm15986, Lrif1, Gm43097, Eif4e, Mir1956, Gm40182, Gm26456, Pip4p2, Ccdc107, Rmrp,
Ttc39aos1, Ttc39a, Stil, Yars1, S100pbp, Sesn2, Wasf2, Fblim1, ENSMUSG00000090057, Kcnab2, Nadk, Il6, Wfs1, Gm43020, Bmp2k, Gm9484, Lin54, Naa25, 4932422M17Rik, Ywhag, Tes, Gm15473, St7, ENSMUSG00000098567, ENSMUSG00000098874,
Akr1b8, Zc3hav1, Cul1, ENSMUSG00000052241, ENSMUSG00000088832, Gadd45a, Retsat, Elmod3, Cct7, C3ar1, Olr1, H4c16, Gm43969, Dnaaf3, Zfp954, ENSMUSG00000108854, Kcnn4, Plaur, Rps19, Cic, Lgals7, Fxyd5, Zfp788, Gm14377, Gm44686,
Zfand6, Picalm, 2310010J17Rik, Uvrag, Gm45185, ENSMUSG00000110301, Lamtor1, Tomt, Pdzd9, ENSMUSG00000108935, Nupr1, Ptpre, Tpcn2, Snapc2, Zfp958, Dusp4, Gm38414, Slc25a42, Map1s, Gtpbp3, Mcm5, Nup93, Cpne2, Atp6v0d1, ENSMUSG00000104168,
Slc12a4, Osgin1, Mthfsd, ENSMUSG00000110498, Spc24, Cbl, Cep164, Dixdc1, Arid3b, Parp16, ENSMUSG00000095738, Gm38111, Ibtk, ENSMUSG00000103715, Rhoa, Tcta, Shisa5, Pdcd6ip, Osbpl10, Oxsr1, Ss18l2, ENSMUSG00000110834, Ddx3x, F8a, Ikbkg,
Tcea1, Aox1, Cdk15, Abcb6, 4930440C22Rik, Pfkfb2, Ptgs2, Ptgs2os, Gm9687, ENSMUSG00000079138, Gm37648, Creg1, Mpz, Sdhc, Ifi204, Tmem63a, ENSMUSG00000102234, ENSMUSG00000097261, Eprs1, Flvcr1, Ppp2r5a, Arg1, ENSMUSG00000112758, Prdm1, Gm48065,
Gm47594, Cstb, Rnf126, Pias4, Zfr2, Glt8d2, Nuak1, Gm47962, Metap2, Gm48851, Tbc1d15, Inhbe, Kremen1, Plek, Gm12094, Havcr2, Sqstm1, Zfp354b, Slc22a4, Gjc2, Top3a, Smcr8, Zfp287, Aloxe3, Eif5a,
Dvl2, Cluh, Myo1c, Blmh, Rffl, Slfn2, Phospho1, Rab5c, Map3k3, ENSMUSG00000045065, Sox9, Grb2, Socs3, Cyth1, Mir1938, Rps29, ENSMUSG00000099021, ENSMUSG00000105788, ENSMUSG00000106279, ENSMUSG00000112945, Atp6v1d, Eif2s1, Rad51b, Glrx5, ENSMUSG00000113722,
Cinp, Tecpr2, Atp5mj, Asb13, H2ac13, H2bc13, H2bc7, H2ac7, ENSMUSG00000105924, Bicd2, Rnf44, Ctla2b, Gm49392, Mctp1, Zswim6, Depdc1b, ENSMUSG00000090358, Gm37590, Selenok, Uqcc5, Gm15765, ENSMUSG00000115275, Cldn10, Gm34150, Washc5,
Nsmce2, Sun2, Gm16576, Rbx1, Smdt1, Pou6f1, Gm49492, D930007P13Rik, Gspt1, Mir1945, Snx29, P2rx6, Lrrc74b, Etv5, Ccdc50, ENSMUSG00000116617, Pcyt1a, Gm9968, Gm15638, Gm49226, 3300005D01Rik, Psmb1, Tbp, Prdm9, Atp6v0e,
Kifc5b, Kank3, Rnf5, ENSMUSG00000096022, Gtf2h4, Flot1, Tjap1, Vapa, Cabyr, Mir6361, Sra1, Tmco6, Arap3, Synpo, Gm22567, Adnp2, Ndufs8, Clcf1, ENSMUSG00000117873, Fosl1, Nrxn2, Fkbp2, Gm50345, ENSMUSG00000086213, C730002L08Rik,
Hps1, Gm16244, BC037704, Scd4, Nt5c2, ENSMUSG00000097636, Frmd4a, Tor4a, Slc25a25, Sestd1, Alkbh3os1, Arhgap11a, Mcm8, Trmt6, Tox2, Ttpal, Zmynd8, ENSMUSG00000083436, Ca13, Naa15, Dclk1, ENSMUSG00000036381, Gm3513, Map9, Cct3,
Tsacc, S100a4, Anp32e, ENSMUSG00000084760, Dram2, Cept1, Slc6a17, F3, Gm43823, Gm43010, H2az1, ENSMUSG00000105676, Lamtor3, Gm43689, Dnai3, Dpy19l4, Ube2j1, 4933421O10Rik, Fam219a, Dnai1, Slc25a51, Col15a1, ENSMUSG00000098518, Ctnnal1, Pde4b,
Kdm4a, Rlf, Psmb2, Snora16a, Snhg12, ENSMUSG00000105911, Rcc1, Plekhm2, Casp9, Tnfrsf1b, Mthfr, Clcn6, Acot7, Plekhn1, ENSMUSG00000105864, Fgl2, Gm43611, Ift172, Sh3bp2, ENSMUSG00000029089, Pcdh7, Smim14, Gm43552, ENSMUSG00000107195, ENSMUSG00000088742,
ENSMUSG00000105826, Rps15a-ps5, Galnt9, Mmab, Mvk, Zscan21, Wipi2, Lmtk2, Slc7a1, Irf5, Osbpl3, 1700003E16Rik, Wdr54, Wnt5b, Gm16556, Mrpl51, Ncapd2, Tmem238, Rps5, Coq8b, Sertad3, Supt5, Nfkbid, Proser3, Mir9769,
Rpl13a, Rpl18, Gm37613, Lrrc28, Isg20, Efl1, Saxo2, ENSMUSG00000109037, Gab2, Rhog, Edrf1, Gm14376, Gm45411, Plpbp, Gtf2e2, Gm29243, Pcm1, Lpar2, Dda1, Nr3c2, Gins3, Mir7687, Mmp13, Sesn3, Cwc15,
Kdm4d, S1pr2, St3gal4, Tirap, Vwa5a, Sik3, Lrrc49, Eef1a1, Slc17a5, Cep162, Parp3, Trex1, Abhd5, Kdm6a, Araf, Gm14846, Sh3kbp1, ENSMUSG00000097797, ENSMUSG00000079671, Slco5a1, Eya1, Gm28095, Lmbrd1, Zfp451, Dst,
Il1r1, Il18rap, Tmbim1, Mir6353, Atg16l1, Arl4c, B230216N24Rik, ENSMUSG00000101386, Etnk2, Rgs2, ENSMUSG00000100954, C230024C17Rik, Stx6, Gm24988, Gm7626, Mgst3, Sh2d1b1, Fcrlb, Dcaf8, Ifi203, Drc8, Rab3gap2, Plagl1, Sgk1, Ostm1,
Fabp7, Tbata, Ptbp1, E130317F20Rik, ENSMUSG00000095615, Timm13, Zbtb7a, Gm47073, Txnrd1, Gm38560, Gm4799, Bpifc, Dusp6, Gm4065, Gm35865, Ppm1h, Slc16a7, Rab5b, Mmp19, Ap1b1, Urgcp, Ube2d-ps, Ugp2, Gm12043, Rel,
Gm12092, Rars1, Slc36a1os, Srebf1, Trim16, Pld2, ENSMUSG00000072768, Gm12319, ENSMUSG00000070354, Evi2a, Ccl2, Mtmr4, Gm11496, Snf8, Cdk12, Coa3, Pecam1, Cd300lb, Trim80, Sphk1, Tnrc6c, Usp36, Dnmt3aos, Gm47705, Hbp1,
Dock4, Zfp277, L2hgdh, Dmac2l, Pals1, Zfyve26, Zfp36l1, Susd6, Gm47941, Kcnk10, Gm47116, Ankrd9, Traf3, Adss1, Gm34466, Card19, Homer1, Kif2a, Mrps16, Sh3bp5, Ncoa4, Cdkn3, Ktn1, Tinf2, Gm49067,
Cab39l, Setdb2, Arl11, Esco2, Polr3d, Mir320, Nudt18, Tmtc4, Nipbl, Mtdh, Baalc, ENSMUSG00000091412, Gpt, Triobp, Xrcc6, Desi1, 5031439G07Rik, Gtse1, Troap, Gm34284, Cdip1, ENSMUSG00000093897, ENSMUSG00000089207, Sdf2l1, Map3k13,
1300002E11Rik, Mir28a, Lmln, Ccdc191, Qtrt2, D16Ertd472e, Dyrk1a, Map3k4, 4732491K20Rik, 9330136K24Rik, Elob, Prss30, Traf7, Mrps34, Nme3, Gm20493, Pla2g7, Gtpbp2, Plin3, Khsrp, Fer, Wdr43, Gm19689, Mcfd2, Tnfaip8,
Ppp6r3, Rce1, Malat1, Rps6ka4, ENSMUSG00000108414, Hnrnpul2, Ttc9c, Fth1, ENSMUSG00000118330, Dtx4, Tjp2, D930032P07Rik, Lipn, Sorbs1, Pi4k2a, Dclre1a, Nhlrc2, Gm50440, Csf2ra, Pfkfb3, Phf19, Gm13448, Traf1, Nr4a2, ENSMUSG00000086578,
Ino80, Pdia3, Catsper2, Spg11, Atp8b4, ENSMUSG00000086637, Pcna, ENSMUSG00000087377, Plagl2, Pofut1, Mapre1, Phf20, ENSMUSG00000085129, Slc9a8, Pfdn4, Gm16796, Mir3092, Hspa4l, D3Ertd751e, Sclt1, 1700113A16Rik, Gm15417, Hax1, Gm19710, Arnt,
Adamtsl4, H2bc21, H2ac20, Zfp697, St7l, Capza1, Rbm15, Dbt, Sec24d, Mcub, Dapp1, Gbp3, Gbp2, Bcl10, Depdc1a, ENSMUSG00000073843, Ttc39b, Klhl9, Gm26566, Tut4, ENSMUSG00000095676, Eri3, Clspn, ENSMUSG00000087575, Pnrc2,
Arhgef10l, Rcc2, Hspb7, Kif1b, Hycc1, ENSMUSG00000089475, Abhd1, Uvssa, Tbc1d14, 4932441J04Rik, Yipf7, Gbp9, Drc10, Tpcn1, Rasal1, Gm15749, Denr, Cdk2ap1, Scarb1, Zfand2a, Micall2, Zfp655, ENSMUSG00000087647, Met, ENSMUSG00000098767,
ENSMUSG00000099068, Nt5c3, ENSMUSG00000108264, Gm44202, Gm44012, 1600020E01Rik, Kbtbd12, Dennd5b, Zfp446, Napa, Shkbp1, Sptbn4, Pld3, 2310022A10Rik, Plekhg2, Zfp568, Gm26810, AI987944, Gm17102, Akt1s1, Mir707, Scaf1, Sphk2, Gm2788, Klf13,
ENSMUSG00000109329, ENSMUSG00000109341, Gm44861, Gm44633, Pold3, Mrpl48, Rbbp6, ENSMUSG00000108452, Gm21984, Hsd3b7, Rpl21-ps13, Bet1l, Ric8a, Gm45785, Gsr, ENSMUSG00000049476, Vps37a, Cnot7, Irf2, Slc18a1, Tmem38a, Smim7, Tom1, Gm45822, Arhgap10,
ENSMUSG00000097882, Gm8077, Rnaseh2a, Tnpo2, Dhps, Nudt21, Ogfod1, Katnb1, Enkd1, 4933405L10Rik, Zfp1, Msantd4, Chordc1, Keap1, Vps26b, Ncapd3, Tmem218, H2ax, ENSMUSG00000105072, Gm48853, Pafah1b2, Prmt2ip, ENSMUSG00000095956, Smad6, Gm17749,
Usp3, Slc9a9, ENSMUSG00000100522, Tex264, Arih2, Slc26a6, Glb1, Tmppe, Nktr, Atp6ap2, Uba1, Cdk16, Irak1, Mir718, Mir5132, Gla, Hnrnph2, Tlr7, Gm15261, Actr1b, Eif5b, Txndc9, Snord89, Myo1b, Nab1,
Ccdc150, ENSMUSG00000061863, Orc2, Gm15834, Cflar, Als2, ENSMUSG00000086836, Ccnyl1, 2810408I11Rik, ENSMUSG00000099707, ENSMUSG00000093956, Rufy4, Zfp142, Bcs1l, Cul3, Pid1, 9930111H07Rik, ENSMUSG00000101662, Mir3473f, Yod1, ENSMUSG00000099959, Cyb5r1, Gm18553, Soat1, Gas5,
Gm26224, Gm22489, Suco, Gm37982, Fcgr4, Gm37145, Mndal, Ifi211, Cox20, ENSMUSG00000086350, Rab32, ENSMUSG00000097107, Tbpl1, ENSMUSG00000111171, Ranbp2, Sar1a, ENSMUSG00000112581, Ado, Atp5f1d, Eef2, Nopchap1, Gm48195, Mdm2, Cdk4, Mars1,
Ptges3, Pan2, Rpl41, Ppia, Eldr, Ccng1, Lsm11, Irgm1, Mgat1, Slc22a5, Myo18a, Snx11, Gm11592, Cdc6, Snord104, Gm22711, ENSMUSG00000105884, Milr1, ENSMUSG00000085985, Trim65, Pgs1, Aatk, P4hb, Rab10os, Gm48774,
E2f6, Ahr, Gm48236, Pnn, Slc38a6, Wdr89, Zbtb1, Zbtb25, Srsf5, ENSMUSG00000112880, Ttll5, Erg28, Gm47196, Gm10433, Gm48296, ENSMUSG00000097451, Klc1, 5033406O09Rik, Esyt2, Gm48079, Psma2, Mrpl32, Trim27, H2bc12, H2ac12,
ENSMUSG00000104608, Gm47065, Gm48623, Unc5a, B230219D22Rik, Cxcl14, Ubqln1, ENSMUSG00000021557, Ctla2a, Gm49391, Gm47603, Ptch1, Gm47216, Mast4, Mir1904, Pdhb, Oxsm, Gm47794, ENSMUSG00000114352, Wdfy4, Mapk8, Fbxo34, Gm49342, Pnp, Tox4,
Rab2b, Mrpl52, Pabpn1, Eef1akmt1, 1700039M10Rik, Slc39a14, Akap11, Gm9275, Ndfip2, ENSMUSG00000115151, Dap, Efr3a, ENSMUSG00000116289, Ptk2, Gm49066, ENSMUSG00000099958, Foxred2, Pla2g6, 8430426J06Rik, Cyb5r3, Pim3, Atf1, Tarbp2, Calcoco1, Mrtfb,
Ube2l3, ENSMUSG00000087556, AU015336, Itgb5, Umps, Gm15829, Fam162a, Mix23, Atg3, Slc35a5, Gm29686, Zbtb11, Nit2, ENSMUSG00000097876, Gm49680, Mir155hg, Gm49722, Gm21926, Chd1, Zfp677, 6330415G19Rik, Gm53023, Snord60, Rab26os, Fkbp5,
Btbd9, Pram1, Hsd17b8, Ddr1, Ppp1r18, Rcan2, Supt3, Yju2, Gm16712, Sema6b, Themis3, Smchd1, Lclat1, Gm31645, Gm50024, Mpp7, Mib1, Ttc39c, Gm50063, Gm25396, Gm38182, Gm50397, ENSMUSG00000117926, F830208F22Rik, Ctdp1,
Chka, Gm50151, Mark2, Gm25855, Cd5, Ms4a1, Patl1, Fam111a, Gcnt1, 2410080I02Rik, Ifit3b, Dnmbp, Scd2, Nfkb2, 4833438C02Rik, 4930426L09Rik, Pip4k2a, Snhg7os, Ncs1, Nup214, Gm13470, Acvr1, Upp2, Rbms1, Med19,
Tmx2, Gm28635, Gm13780, ENSMUSG00000085417, Zfp106, Duoxa1, Slc20a1, Gm56350, Pank2, 3300002I08Rik, Ralgapb, Oser1, ENSMUSG00000099632, Cebpb, ENSMUSG00000092849, Adnp, Fabp4, ENSMUSG00000087902, Fbxw7, Sh3d19, Ltap1, S100a6, Rfx5, Gm15444, ENSMUSG00000106431,
ENSMUSG00000088016, Ampd2, Sass6, Trmt13, Gclm, Snora24, ENSMUSG00000104960, Lmo4, Rps20, Gm24016, Plekhf2, Akirin2, Tpm2, Clta, Stx17, Pakap, ENSMUSG00000086413, Btbd19, Dynlt4, Gm23845, Map3k6, Clic4, Hmgcl, Srm, ENSMUSG00000084807,
Wdr46-ps, Chpf2, Gm43660, Pisd, Nop14, Grk4, Acox3, C030018K13Rik, ENSMUSG00000118495, ENSMUSG00000106768, Rbm47, Gm24524, Ankrd17, Selplg, Coq5, Rplp0, Vps33a, Ogfod2, ENSMUSG00000085433, Gm32585, Kctd7, Rabgef1, Hip1, Plod3, Znhit1,
Vgf, Epo, Gnb2, Fbxo24, Lrch4, Mepce, Zcwpw1, Gm42424, Actb, Tecpr1, Gm43267, Pdap1, Bud31, Zkscan5, Ubl3, Fam3c, Slc35b4, Ndufb2, Gm16272, Lancl2, Gm44204, Bhlhe40, 0610040F04Rik, Mtmr14, Gpr162,
Ferry3, 2310001H17Rik, Klra2, C2cd5, ENSMUSG00000107985, Pira12, Selenow, Bbc3, ENSMUSG00000108807, Dedd2, Fbl, ENSMUSG00000109015, Cox7a1, Alkbh6, Hspb6, Lsr, Fam187b, Tbc1d17, Bax, ENSMUSG00000110357, Gm45628, Zfp710, Gm45203, Gm44995, Gm15416,
Fhip1b, Tpp1, Bola2, Itgax, Tssc4, Gm7461, Gm6410, Ubxn8, Rbpms, Trappc11, Fbxo8, Cep44, Sap30, Psd3, Zfp930, Myo9b, Haus8, Get3, Itfg1, Phkb, Kifc3, Fhod1, A330074K22Rik, Kbtbd3, Mrpl4,
ENSMUSG00000097439, Zfp809, 4930517E14Rik, Ubash3b, Gm47204, Rexo2, Fdxacb1, Cfap68, Mir34b, Mir34c, Csk, Arih1, Hexa, Tle3, Gm16759, Ccnb2, Rasa2, Cep63, Anapc13, Rrp9, Uba7, 4930447F24Rik, Gm49427, Ccr1, Plp2,
Cfp, Rab39b, Gm25421, Prkx, Jpx, ENSMUSG00000099189, Pgk1, Mbtps2, Adhfe1, Ly96, Bend6, Cnnm3, Ercc5, Mob4, Trak2, Stradb, Cyp20a1, Raph1, ENSMUSG00000093843, Ugt1a6a, Scly, Dusp28, Macir, Tmem37, Gm37368,
Gm26979, Gm37101, Ncf2, Nmnat2, Tor3a, Zbtb37, Cenpl, Dars2, Tnfsf4, Vamp4, Pfdn2, Nit1, Cd244a, Ifi205, Or10aa3, Utrn, Gm37299, Slc60a2b, ENSMUSG00000097890, Gtf3c6, ENSMUSG00000065870, Snord3a, ENSMUSG00000111131, ENSMUSG00000112766, Serinc1,
Mcu, ENSMUSG00000071280, Micu1, Gm28447, Ppa1, ENSMUSG00000112267, Dnmt3l, Hacl2, Tmem259, Cirbp, Atp8b3, Gadd45b, Pip5k1c, Gm16104, Hsp90b1, ENSMUSG00000092686, Btg1, Tmem19, ENSMUSG00000112711, Gns, ENSMUSG00000111947, Atp5f1b, Baz2a, Ascc2, Pold2,
Wdpcp, Mdh1, ENSMUSG00000088010, ENSMUSG00000085772, Clk4, Msantd5l, N4bp3, D930048N14Rik, Slc36a2, Nlrp3, Eif4a1, Nlgn2, Tmem256, Plscr3, Arrb2, Xaf1, Tax1bp3, Emc6, Rpa1, Smyd4, Rilp, Evi2b, Mir193a, Mmd, Spop,
Zfp652os, Krtap1-5, Krtap2-4, Mlx, ENSMUSG00000064702, Mpp3, Tmub2, Nat9, ENSMUSG00000085636, Slc38a10, Hgs, Arl16, Wdcp, Atad2b, ENSMUSG00000113792, Lrrc72, Sptssa, Prorp, Nfkbia, Arid4a, 3110056K07Rik, Pcnx4, Trmt5, Mthfd1, Gm47525,
Fut8, Gm17194, Gm47943, Zfyve21, Xrcc3, Ighv1-58, Gm35413, ENSMUSG00000085620, Ranbp9, Fgd3, Cks2, ENSMUSG00000113257, Uqcrb, Ramacl, Gm28557, Zfp493, ENSMUSG00000086743, Edil3, Tmem167, Xrcc4, F2r, 2310020H05Rik, Mtrex, Dhx29, Mocs2,
Mrps30, ENSMUSG00000097411, Top2b, Nudt13, Pofut4, Ndst2, Dusp13b, Arf4, ENSMUSG00000090861, ENSMUSG00000114553, Dnah1, Gm49217, Gm49029, Arhgap22, Ghitm, Gm17173, 4933425B07Rik, Gm49319, Ttc5, Gm49256, Ap1g2, Dcaf11, ENSMUSG00000053588, Ctsb, Clu,
Gm4240, Gm49200, Sugt1, Pcdh9, ENSMUSG00000115366, ENSMUSG00000114980, Gm10389, Zfp622, Oxr1, Ntaq1, Ndufb9, Tatdn1, ENSMUSG00000101167, Arc, Rpl3, ENSMUSG00000105167, Gm49463, Tspo, Tbc1d22a, Pced1b, Gm49449, ENSMUSG00000095635, Krt86, Soat2, Atf7,
Nagpa, Litaf, ENSMUSG00000098652, Abcc1, Crkl, Polr2h, Gm49582, Rtp4, Pigz, Gm49731, Nrros, Heg1, Atp6v1a, Boc, Mir3081, Dzip3, Gm49704, Cryzl1, Itsn1, Zbtb21, Mas1, ENSMUSG00000116940, Gm5165, Zfp52, Msrb1,
Ilrun, ENSMUSG00000086534, Zfp81, Zbtb22, Neu1, Snord52, Clic1, Ddx39b, Gm22589, Trem2, Mocs1, Gm20540, Zfp959, Spdyaos, ENSMUSG00000117637, Galm, Svil, ENSMUSG00000117359, Osbpl1a, Slc39a6, Bin1, Reep5, Fam53c, Gm33732, Gm50354,
Gm50353, Rnmt, Mims1, ENSMUSG00000118294, Ark2n, ENSMUSG00000056682, Ap5b1, Kat5, Cox8a, Plaat5, Zp1, ENSMUSG00000117964, ENSMUSG00000114443, Acta2, Arhgap19, ENSMUSG00000100417, Ldb1, Nolc1, Gbf1, Pdcd11, Atp5mk, Gsto1, Mxi1, Ablim1, Nebl,
4930447M23Rik, Uap1l1, Adamts13, AA645442, Ntng2, 6530402F18Rik, Zdhhc12, Zer1, Tbc1d13, Zbtb43, Gm13446, Gm13556, Stam2, Wdsub1, Gm13616, Wipf1, Nckap1, Gm13686, Clp1, Gm13778, Arfgap2, Dgkz, Alkbh3, Gm10801, Trim44,
Kif18a, Fmn1, Gm13986, ENSMUSG00000093368, Eif2ak4, Bmf, Pak6, Mapda, Lcmt2, Trim69, Bloc1s6, Bloc1s6os, Ap5s1, Gm14052, Plcb4, Tasp1, Cd93, Entpd6, Mmp24os1, Ctnnbl1, Helz2, Rtel1, Snx16, ENSMUSG00000082766, Rpl22l1,
ENSMUSG00000103827, Skil, Usp13, Mccc1, Mccc1os, Acad9, Pgrmc2, Gm37199, Foxo1, Gm30292, Rnf13, Lekr1, Rxfp1, Gatb, ENSMUSG00000085527, Fcrl1, Scamp3, Pygo2, Gm42674, Cdc42se1, Mllt11, Mir7014, Pde4dip, Magi3, S1pr1,
Gm9889, Gm9408, ENSMUSG00000106439, Gm4861, 4930555A03Rik, ENSMUSG00000086233, Osgin2, Gm37355, Mdn1, Aco1, Stra6l, Ccdc180, Gm12609, Btf3l4, Elavl4, Nsun4, ENSMUSG00000028698, Epb41, ENSMUSG00000070717, 4930515B02Rik, 4930455G09Rik, Vamp3, Phf13, Cdk14, Nub1,
Gm43386, Eif2b4, Snx17, Rbks, Babam2, Rgs12, Trmt44, Gm15650, Grpel1, 2210406O10Rik, Gm7854, Tbc1d1, Lias, Rpl9, Cenpc1, Gm33370, Gm33100, Spp1, Gm42793, Btbd8, Gm35315, Gm14508, Camkk2, Gm43684, Psph,
Crcp, Lat2, Mettl27, ENSMUSG00000090873, Usp42, Vps50, Ing3, Cyren, Wdr91, Ubn2, Gm38294, Tra2a, Tnip3, Usp39, Sh2d6, Gm38114, Mthfd2, Paip2b, ENSMUSG00000093162, H1f10, Gm5577, ENSMUSG00000106591, Rab7, Ruvbl1, Srgap3,
Gm44081, Tmcc1, Aicda, Lpcat3, Cops7a, Zfp384, ENSMUSG00000082691, Arhgdib, Plekha5, Aebp2, Irag2, Gm20553, Zfp28, Clcn4, Mir5620, Zfp324, C5ar2, Ccdc9, Calm3, Dmpk, Fosb, Apoe, Gm44659, ENSMUSG00000084974, Blvrb,
Spred3, Klhl25, Polg, ENSMUSG00000108599, Unc45a, Homer2, Tmem135, Acer3, Slco2b1, P2ry6, Numa1, Eif3f, Tlcd3b, Zfp771, Setd1a, Tacc2, Zranb1, Ifitm6, Rassf7, Tnni2, Ing1, Mcf2l, ENSMUSG00000087981, Leprotl1, Cyp4v3,
Nr2c2ap, Iqcn, Nr2f6, ENSMUSG00000093276, Large1, Gipc1, Snx20, Psme3ip1, Rspry1, Slc38a7, Slc9a5, Wwox, Gcsh, Rnf166, Ctu2, Rpl13, Gm15775, Aasdhppt, Birc2, Shfl, Raver1, ENSMUSG00000086016, ENSMUSG00000111497, Prdm10, Gm27201,
Fli1, Srpra, Foxred1, Chek1, Ccdc15, Msantd2, Atp5mg, Gm24646, Nxpe1-ps, Idh3a, Celf6, Dpp8, Rab8b, Tpm1, Cyb5r4, Gm10634, Mthfsl, Cdv3, Tlr9, Dcaf1, Cish, Rassf1, Gpx1, Gm24259, Gorasp1
